Organism: Danio rerio
Source: Gene Ontology annotations
Aspect: biological process
Evidence codes: IBA biological aspect of ancestor

Genes annotated directly: involved in, IBA (5):
- pias4a (protein inhibitor of activated STAT, 4a)
- ptpn2a (protein tyrosine phosphatase non-receptor type 2a)
- socs2 (suppressor of cytokine signaling 2)
- pias4b (protein inhibitor of activated STAT, 4b)
- pias2 (protein inhibitor of activated STAT, 2)

GO term: negative regulation of receptor signaling pathway via JAK-STAT
Any process that stops, prevents, or reduces the frequency, rate or extent of a receptor signaling pathway via JAK-STAT.
Identifier: GO:0046426
Synonyms: down regulation of JAK-STAT cascade; down-regulation of JAK-STAT cascade; downregulation of JAK-STAT cascade
Parent terms: is a regulation of receptor signaling pathway via JAK-STAT; is a negative regulation of receptor signaling pathway via STAT
Regulates: negatively regulates cell surface receptor signaling pathway via JAK-STAT
